# sulfur amino acid catabolic process

Organism: Homo sapiens
Source: Harmonizome dataset GO Biological Process Annotations
Set type: biological process
Association: gene-biological process associations from curated gene annotations
Measurement: association by literature curation

The chemical reactions and pathways resulting in the breakdown of amino acids containing sulfur, comprising cysteine, methionine and selenocysteine. (Gene Ontology, GO_0000098)

Genes (12):
- AGXT (alanine--glyoxylate aminotransferase)
- CDO1 (cysteine dioxygenase type 1)
- CSAD (cysteine sulfinic acid decarboxylase)
- CTH (cystathionine gamma-lyase)
- ETHE1 (ETHE1 persulfide dioxygenase)
- MTRR (5-methyltetrahydrofolate-homocysteine methyltransferase reductase)
- PCYOX1 (prenylcysteine oxidase 1)
- PCYOX1L (prenylcysteine oxidase 1 like)
- SLC25A10 (solute carrier family 25 member 10)
- SQOR (sulfide quinone oxidoreductase)
- SUOX (sulfite oxidase)
- TST (thiosulfate sulfurtransferase)

Link: http://amigo.geneontology.org/amigo/term/GO:0000098
